GO term: L-histidine N-acetyltransferase activity
Species: Homo sapiens
Database: Gene Ontology annotations
Description: Catalysis of the reaction: L-histidine + acetyl-CoA = N(alpha)-acetyl-L-histidine + CoA + H+.
Identifier: GO:0047981
Synonyms: histidine N-acetyltransferase activity
Parent terms: is a L-amino-acid N-acetyltransferase activity
Aspect: molecular function
Evidence codes: IEA electronic annotation

Genes annotated directly (1):
- NAT16 (N-acetyltransferase 16 (putative)): enables, IEA
